Gene list: ameloblast
Species: Homo sapiens
Database: Harmonizome dataset TISSUES Text-mining Tissue Protein Expression Evidence Scores
Description: A cylindrical epithelial cell in the innermost layer of the enamel organ which takes part in the elaboration of the enamel prism. The ameloblasts cover the dental papilla. (BRENDA Tissue and Enzyme Source Ontology, BTO_0001663)
Set type: tissue
Association: protein-tissue associations from automated text-mining of biomedical literature
Measurement: association by text-mining

Genes (229):
AMELX, AMELY, AMBN, ENAM, MMP20, AMTN, KLK4, ODAM, TUFT1, DSPP, MMP25, HEBP1, KRT14, FAM20C, FAM20A, MSX2, CNNM4, BMP4, WDR72, SP6, QRICH1, SHH, WDR7, S100G, ODAPH,
FGF10, ALPL, DLX3, SLC24A4, ALPG, ALPP, LAMP1, TNC, SLC4A4, FAM20B, SPP1, TENT5A, CA2, MAPK8IP2, DNAH8, BGLAP, DPP7, CDH1, EVX2, UNC50, BCL11B, CA11, ATP6V1B2, RECK, SPRY4,
BMP7, RUNX2, SPPL2A, SDC1, SPARC, MGP, NOTCH1, CALB1, MSX1, CLDN1, CLCN7, RPL21, PITX2, FGF1, PCNA, ARHGAP6, ARHGAP17, ITGB6, PHEX, TGFB1, DACT3, BMP2, GFPT2, CA6, PTCH2,
BGN, CLSTN1, FGF4, FGF11, ATP6V0D2, ACP3, SPRY1, CLDN7, NOTCH2, CALB2, TIMP2, DACT2, FDCSP, EVX1, FGFR2, ROCK1P1, CLCN5, HRAS, CHRNB1, COL7A1, DPYSL4, KRT19, SLC20A1, JAG2, KDM2B,
ROCK1, GJA1, ITM2A, COPB2, NOG, CFTR, BSG, TUBA1B, KRT5, OMD, SLC7A5, SACK1H, SV2C, FGF23, SP7, MECOM, KLF10, JAG1, CD63, HOXC13, SRSF1, AGK, IBSP, FN1, RBP2,
PAX9, CD44, GLI1, PCSK6, MMP2, VDR, DACT1, FGF16, NOTCH2NLA, CELSR1, FGF14, BMP3, ACP4, CRABP2, RAB4A, MNX1, CTNNB1, PLXNA3, FST, CDH2, TPP2, SOSTDC1, MET, NGFR, HOXD12,
PDPN, OCLN, AHSG, PLXNA4, CALM3, CALM2, CALM1, WNT10B, FZD2, KRT8, XBP1, FZD3, TJP1, TNFRSF10A, KITLG, WDR5, SV2B, BMPER, MGAM, JUN, FTH1, MTNR1A, IGF1, SOX2, SMARCB1,
SDF4, NELL1, DNAJB6, NECTIN1, LHX8, FGF3, SLC4A2, SLC26A4, DLX4, TP53, AXIN2, SFRP2, PERP, COL14A1, CLMP, LGR5, DLX6, SLC24A1, MMP9, CALCA, ETV4, LAMP2, KRT15, TJP3, NES,
FGF20, FTL, MIR214, PTH1R, EDA, CLDN4, PTPRF, PER2, IVL, GLI3, GLI2, SFRP1, MDK, TERT, SMO, WNT5A, DAG1, SDC2, PIK3CA, AKT1, WNT3A, TIMP1, AIFM1, TNFSF11, KRT18,
FGF7, FGFR1, PTCH1, EGFR
